Organism: Homo sapiens
Source: miEAA, NPInter mature

microRNAs (1):
hsa-miR-92a-1-5p

microRNA set: N-PAC
